Set: Human gammaherpesvirus 8 K13
Species: Homo sapiens
Database: Enrichr library Virus-Host PPI P-HIPSTer 2020
Set type: human proteins that interact, or are predicted to interact, with a virus or viral protein
Resource: http://phipster.org/

Genes (28):
- APP (amyloid beta precursor protein)
- STAT1 (signal transducer and activator of transcription 1)
- HSPA4 (heat shock protein family A (Hsp70) member 4)
- H2AX (H2A.X variant histone)
- ATM (ATM serine/threonine kinase)
- GRB2 (growth factor receptor bound protein 2)
- CASP8 (caspase 8)
- PTK2B (protein tyrosine kinase 2 beta)
- SFN (stratifin)
- ESR1 (estrogen receptor 1)
- RAD23B (RAD23 nucleotide excision repair protein B)
- CFLAR (CASP8 and FADD like apoptosis regulator)
- YWHAG (tyrosine 3-monooxygenase/tryptophan 5-monooxygenase activation protein gamma)
- SRC (SRC proto-oncogene, non-receptor tyrosine kinase)
- YWHAQ (tyrosine 3-monooxygenase/tryptophan 5-monooxygenase activation protein theta)
- YWHAE (tyrosine 3-monooxygenase/tryptophan 5-monooxygenase activation protein epsilon)
- YWHAZ (tyrosine 3-monooxygenase/tryptophan 5-monooxygenase activation protein zeta)
- MSN (moesin)
- BRCA1 (BRCA1 DNA repair associated)
- IKBKG (inhibitor of nuclear factor kappa B kinase regulatory subunit gamma)
- DEDD (death effector domain containing)
- STAT3 (signal transducer and activator of transcription 3)
- PTK2 (protein tyrosine kinase 2)
- EP300 (EP300 lysine acetyltransferase)
- YWHAH (tyrosine 3-monooxygenase/tryptophan 5-monooxygenase activation protein eta)
- UBC (ubiquitin C)
- CDK2 (cyclin dependent kinase 2)
- GSK3B (glycogen synthase kinase 3 beta)
